Organism: Homo sapiens
Source: Harmonizome dataset TargetScan Predicted Nonconserved microRNA Targets
Set type: microRNA
Association: target gene-microRNA associations predicted using nonconserved miRNA seed sequences
Measurement: association by computational motif search

Genes (700):
PSMA3, DSG1, TBCCD1, LINC01205, RPL13A, EFNA4, SUSD5, PLCD3, CST9, FRMD4B, MSN, TP53TG3, RBBP4, ZXDA, TOE1, ATP5IF1, DYNLT3, TP53TG3B, RPL13, ARSD, UACA, CHRNA1, KLHDC8A, VRK3, BBS4,
ZXDB, NAGS, KRI1, DHRS13, SEPTIN4, ZNF506, SLIT1, TBXA2R, LRRC8E, ZNF197, GSTZ1, KIAA1586, STK32B, CPA6, WFDC3, POLH, VSIG4, POC1A, RXRG, EPHB6, XPO4, PTPN12, APH1A, SPICE1, FKBP5,
TCTA, COA7, BTK, SMIM24, TKTL1, PHF8, GNA12, MLPH, SLC25A16, BORCS8, CHGA, CCDC13, CAPN13, NOD1, MS4A7, PIGT, BIK, RGL4, SFTPC, CNNM4, FAT3, FLRT1, REPIN1, DPH1, RNF135,
MAPK7, ABCA7, SUGP2, TRAF7, SLC35E4, ARHGAP40, LEAP2, KRT82, PGAP6, TSTD3P, SYT9, MYH7, DNAH2, SYNGR2, TNS3, EXOSC6, KAT8, UBAC1, HAPLN4, MUCL3, TDRKH, ANKRD54, SMARCD2, OSGIN1, RBM3,
PFDN1, REXO1L1P, MFSD6L, DEGS2, SLC25A26, ECHDC1, TREM1, KATNIP, FAM89B, ADAMTS13, NEUROG2, MED17, SMURF1, CDC42SE1, HYCC1, LIMK2, CDK18, FAM86B1, PNKD, WT1, PLXNA3, GH1, NKD2, MAPK11, CALHM1,
NPLOC4, RBM28, XK, LOC554223, NOB1, CHRAC1, FRY, FAM168A, KCTD20, CHCHD5, CDCA8, FLJ22184, LPIN3, DDHD2, FOXN4, SLC25A11, BCAR1, CLDN3, CACNA1G, CSPG4, MDGA1, ZNF333, B4GALT1, ARHGAP45, AVPR2,
CCL21, PLEKHA6, ZNF576, FAM81A, GARRE1, TMPRSS6, EEF2KMT, ADAP1, DOK2, TAF5L, CCNY, INTS6, CRHR1, RNF5, CCND3, DEXI, CA12, PRAM1, INSIG1, DDX11, IL1RN, POLM, EVPLL, CD1D, CARD10,
RBM17, AOPEP, SALL2, CHID1, CSH2, SLC25A42, TENT5D, AMBRA1, XRRA1, KLF1, ISM2, RRAD, FGD3, C2CD4B, MUC5B, TNR, ARL8A, ERLIN1, UBA52, MCOLN1, CROCC, CTTN, SDR16C5, ZBTB38, TMEM222,
SCG3, GALE, SPN, TRIM7, PTGIR, CYTH1, PNMA8B, HTR3C, MMAB, DCTPP1, LYPD5, MRC2, TPRN, FSAF1, ZNF687, ZNF771, UBXN4, LRP5L, AFAP1, GTPBP3, ADGRG3, GAS7, MGRN1, ARC, STAR,
ABCF2, SNTB2, PRX, ZNF488, KLHL22, KANK2, APAF1, P3H3, IRAG1, FCSK, BRINP2, LILRA6, KANSL3, RAC3, EMILIN2, POFUT2, TMLHE, RD3, ECPAS, GPT, SOX7, METAP1D, UCK2, TBX6, NDUFC2,
MRPL54, PGP, ATP8A2, DTX3L, SGSM2, MED10, RCSD1, HES6, WBP1L, ZNF581, CRTC2, LMTK1, ETV4, LBX2, RNF4, ABCC5, TMEM127, GNG12, STX6, ZNF48, DDX31, CLDN2, IHH, SBK1, EDN2,
KIAA1549, ABLIM3, ZNF783, INKA2, CDC42EP4, GATD1, MPDU1, BEAN1, STIM1, KCNK6, MTCL2, TBC1D16, CPXM2, CSNK1G2, PXDN, KIF19, IPO9, TCF15, ALS2CL, ATRNL1, TMEM185A, ARIH2, LARP1, CNRIP1, PNMA6B,
PABIR3, SMO, CCDC61, PITPNM3, PRKCQ, TBX2, ZNF629, MPST, NDST1, KCNJ10, FAM53C, FMOD, OR2F1, SEMA4F, DLL4, SYN3, TMPRSS2, SLC43A2, PGF, AAMP, CYP4A11, TMEM87A, CAMKK1, LYSMD4, ATXN7L3B,
MIDN, HDX, ARPIN, ACSM2B, CDC14B, SLC23A3, EVC2, CIRBP, NCOA7, SYNPO, TMIE, EMP1, KLK9, ARHGAP39, RRP7A, NFKBIE, FOXR2, POLR2F, RBM38, FIBCD1, CBX2, CDKN2B, CTSD, HDAC3, PLBD2,
SCAMP4, C19orf84, SENP1, HNF1A, TRIM8, TBC1D26, COX10, GLCE, CERS1, GIPC3, CST1, PKP2, LY75-CD302, SLC25A23, CC2D1A, PTPN6, NR1I2, MAP2K7, SMIM43, CD302, HRH2, RXRA, TF, C6orf89, CRACD,
COL6A1, DRD2, CYBC1, FXYD3, ARL4C, BMERB1, TMEM231, ADGRG5, ULK1, TMEM252, TRARG1, PLCG1, UBL4B, SMIM12, BCORL1, ADAT1, CST2, GAA, LLGL1, DLAT, UBE2J2, FOXE1, MOGS, SLAMF6, UBL4A,
GSTM2, SRSF5, HLCS, MAPKBP1, ZNF709, FAM3A, MSS51, NHLRC3, PALM, DNM2, PRKRIP1, CACNA1I, LMAN2L, DNMBP, GADD45G, DLC1, ZNHIT6, KIF23, ARSI, RAX2, CIMAP3, SLC34A3, KCNQ2, GRAMD2A, ATF7,
FGF17, SHISA5, LRATD1, PTK7, LRRC20, PIF1, MMP17, ADAMTS14, NEURL1B, DCAF16, PCGF2, VPS37C, AMDHD2, WDR20, CENPB, ENGASE, GBF1, PTAR1, OCM, HMGCL, ANKRD22, UBIAD1, CCRL2, PCGF3, ASB5,
EAF1, ZNF579, USP20, HEMK1, SCN4A, SRSF1, PLPP4, TGM2, ABAT, CHMP1A, MBD1, TMEM184A, BCL11A, SH2D4A, SELENOV, SWSAP1, CLCN7, ARID3B, POLR3H, MFN2, NIPAL3, MINK1, MSRB3, TMUB1, FBXW5,
C17orf107, FBXW9, UCK1, CISH, CAPN8, PARM1, GFPT2, VDR, NTN1, OCM2, GIMAP1, ANKRD34A, STXBP5L, RPRM, CEACAM19, CD53, DNAAF10, OSBPL5, ATG10, SERINC2, FNDC5, SMCR8, ERICH3, GMEB2, PDCD1,
SLC38A4, CD2, CTNNBIP1, ZNF792, ABCC1, SMOC1, MAX, KCND2, FBXL22, DARS2, SDC4, POTEM, TEX35, PIGV, ATG101, RASSF4, BAZ2A, GRID1, RGMA, KIAA0930, COMMD6, CSDC2, GRHPR, FGF19, TNN,
DFFA, BTN2A1, FADS2, TLCD3A, CCDC69, TRABD, CALML4, CHCHD4, ELMO1, AACS, AMACR, PIK3R2, MGAT5B, OGA, ZYG11A, AQP3, LAMP2, MISP, DPH3, SEC14L3, RTL9, HPS1, CYB5D2, KDM4B, TMEM94,
NAV1, MYPN, MC1R, SLC12A1, RAPGEF1, CLSTN3, RAB38, PRKCA, S1PR4, SLC35E2B, ZC3HAV1, TSPAN3, PDP2, PCNT, TYW1, ARFRP1, CD47, INSL3, KCNJ5, SPNS2, KCNE4, THAP11, LDLRAP1, EPAS1, TCP11,
RMP64, SHE, NPAP1, BTD, SLC39A14, TMEM248, CLIC1, BRK1, CT62, EBF1, MGME1, WDTC1, STRIP2, GABBR2, SOX13, SLC5A8, IPPK, FAM117A, FEZ1, PKNOX2, CDH19, NATD1, GUCA1B, RNF7, KRTAP5-5,
WDR36, TMEM92, TTC31, TAFA2, ACADVL, CMTM6, KRTAP12-1, PAFAH2, CTCFL, CTNND1, CHAC1, HECTD3, ZNF688, PQBP1, HEPN1, UBE2M, PPP1R8, PPL, GLIPR1, RIPK1, STX3, SMARCC1, CGN, EIF1AX, ADGRF3,
EVC, LEFTY2, PLPP2, RXRB, SLC22A7, PMF1, CACNG1, GPATCH3, MARCHF2, ZBTB42, ODAD1, TMEM41A, YEATS2, ELF3, GTF3C1, LRRC15, PLIN4, METRNL, KLF9, PRRG1, POLD3, VPS4A, BTN2A2, PROSER3, ARAP3,
DDX19A, PRSS21, ATP11AUN, SCYL3, SYNGR1, SERF2, TMEM129, SUSD6, DDX19B, GON4L, SIX5, TIMM17B, CHMP4A, RHOBTB2, ACSS1, BAD, LONP2, CPA4, KRT73, LCE1A, SKIDA1, TSPAN11, SUFU, NRAS, FBXO3,
STAG3, BCL6B, GPR132, UNC80, CD320, TTC7A, GLYATL3, ARPC3, RNF112, PSME3, PLXDC1, PBXIP1, TBC1D22A, OTUD7A, TMEM44, CCN4, TBC1D8B, GATAD2A, ULK3, RAB35, TNS1, C3orf52, ZNF660, OXTR, PRKAB1

Set: hsa-miR-4685-5p
Link: http://www.targetscan.org/cgi-bin/targetscan/vert_70/targetscan.cgi?mirg=hsa-miR-4685-5p
